NF-kappaB complex
Macaca mulatta, Gene Ontology annotations

A protein complex that consists of a homo- or heterodimer of members of a family of structurally related proteins that contain a conserved N-terminal region called the Rel homology domain (RHD). In the nucleus, NF-kappaB complexes act as transcription factors. In unstimulated cells, NF-kappaB dimers are sequestered in the cytoplasm by IkappaB monomers; signals that induce NF-kappaB activity cause degradation of IkappaB, allowing NF-kappaB dimers to translocate to the nucleus and induce gene expression.

Identifier: GO:0071159
Parent terms: is a nuclear protein-containing complex
Child terms with annotated genes: NF-kappaB p50/p65 complex (2)
Aspect: cellular component
Evidence codes: IEA electronic annotation

Genes annotated directly (2):
- RELA (RELA proto-oncogene, NF-kB subunit): part of, IEA
- RPS3 (ribosomal protein S3): part of, IEA

Further genes annotated to more specific terms (1):
NFKB1
